Term: ICD10:M31
Species: Homo sapiens
Database: DISEASES (Jensen lab), knowledge channel; confidence from 1 to 5

Genes annotated directly (2):
- ADAMTS13 (ADAM metallopeptidase with thrombospondin type 1 motif 13): confidence 5, MedlinePlus
- HLA-DPB1 (major histocompatibility complex, class II, DP beta 1): confidence 5, MedlinePlus
